PMC10273062-JCMM-27-1708-s001.xlsx-Sheet 1-BRCA AND CESC AND UCEC NOT UCS NR4A2
Homo sapiens, Enrichr library Rummagene transcription factors

Study: PMC10273062
Set type: gene sets mined from supplementary tables of open-access papers
Resource: https://rummagene.com/

Genes (89):
CEACAM6 PDX1 KISS1R MAGEA2 PSG3 FAM25G S100A7P3 MAGEA3 GBX2 H2BC4 H2BC6 SBSN PSG1 H3C2 GNGT1 H3C13 ADAMDEC1 MAGEC2 H2BC13 H3C14 PSG7 MAGEA10 ZIC5 NEIL3 DQX1
KIF14 H2BC5 MAGEA1 CEACAM7 S100A7A CASP14 POU4F1 MAGEA12 GNG13 MAGEA11 FAM25A CCR8 H2AC7 MNX1 HORMAD1 OR2B6 MAGEA9 H2AC8 H2AC4 MUC21 TLX1 H2BC7 HMX2 TLX3 IVL
H2BC10 ULBP3 FAM25C RIPPLY3 S100A7 PSG8 MAGEA2B CEACAM5 MAGEA4 PGLYRP3 H3C15 PRDM13 H2BC21 CALML5 MAGEA6 PSG9 RTBDN CRYBG2 MAGEA9B ULBP2 KRT75 ULBP1 DMBX1 H1-5 RAB26
CAMP IBSP MAGEA8 CDCA3 CEACAM1 LHX2 PSG4 VAX1 HAPLN1 ONECUT2 ISG15 MAB21L4 PSG6 H2BC8
